Organism: Homo sapiens
Source: Enrichr library Rummagene signatures
Set type: gene sets mined from supplementary tables of open-access papers
Resource: https://rummagene.com/

Labelled up (1427):
CFL2 NOTUM CCL5 PLAA XPO5 PRMT5 UCHL1 DUSP1 RFC3 MECR XRCC6 MRPL33 UNC5C THG1L SHMT2 PDGFB FRRS1 ADARB1 NXT1 FRAT2 IBTK SLC45A4 CHD5 GBA1 NIPSNAP3A
CXCL3 PTGER2 NUPR1 DDX39A OLA1 PREB TRIB3 KPNA2 ORC5 CEP43 WDR5 GTF3C4 MARK3 HAGHL PRG2 CRYL1 NUDT12 ASNS GSTA2 NT5E MTSS1 GAS6 CFP NHERF1 EIF3G
MMP17 HSD11B1 CENPH ASF1B AIFM1 CDCA3 CCL2 NIP7 REXO2 UBE2T TAF1D MYCLP1 KLHL27 HCAR3 PMF1-BGLAP CENPK LIG1 SPNS1 MEMO1 NOP56 DEPDC1B RXRA TMEM14DP WHRN TNFRSF21
PSCA COX18 MFAP5 TSLIG1 GALNT3 CLP1 BUB1B LPIN3 HEATR1 CDCA5 ATF3 OXR1 RRM2 TCF19 RCL1 NSUN2 TK1 CFTR CLOCK LAMB2 GCHFR CRLS1 CXCL10 UNC5B TMEM161B
NFRKB RECQL4 CDC25B ZC3H12A DDIT3 TMEM120B RNF6 MCUB VMA12 IFRD1 POR SSH1 RRP12 PDE4D MCM5 SAA4 DBF4 AK2 CENPN FOXO1 CCDC92 LRRC1 HSP90AA1 SORD SMPDL3B
WDR46 KCNF1 LPIN2 MID1IP1 FASTKD4 SLC6A9 VARS1 ATP10D CLPP ARHGEF28 HHIP HSPB1 PRF1 GRB14 SRPK1 PLSCR1 STBD1 CTAGE6 ATP6AP2 EXOG IMP3 HACD3 SOCS2 RHBDD1 CCL25
MMP13 H2AZ1 HP INTS6L SULF1 EFNA1 TAF5L HOXD13 RPN2 ESPL1 DHRS7 ITPR2 UTP4 AMOTL2 MCM3 FPGS NANOS1 PTPRK OSBPL6 H2AC8 TTLL11 TOB2 FAM20A AURKA NDE1
ERLIN1 SRGAP3 CRABP2 RPL13A SAG FOXQ1 ENPP4 SEMA3E GRB10 PMF1 SMN2 ALDH5A1 CDCA4 OGG1 BDKRB1 ATP2A3 PRKD1 FGF10 TMEM81 TMTC2 CTSW USP45 CCNE1 RRAGB TNXB
ZBTB7C RNASET2 L2HGDH MAPK12 TAGAP ITPRIP HMOX1 CHI3L1 PLAC8 TPH2 IPO5 XPO4 PSMD9 SLC25A12 CHD1 IRS2 PIGF PPP4R4 SPRY3 SLCO3A1 GPRC5A PTPN1 KRT19 PRSS27 FAR1
SMG5 PIM3 SBDS PLK1 CENATAC RFFL MOCOS HSPH1 MYCBP2 CSE1L CHST11 SPINK2 NUDT5 RIDA PRIM2 CDCA2 F8A2 UEVLD ANXA3 RRS1 IARS1 GALNT13 IP6K3 MTHFD2 FST
MRPS30 EIF2B2 RNASEH2C FGF9 ENPP2 P3H1 GAP43 NSF CLDN23 ERO1B EIF4E SUV39H1 LYPD6B TRIM39 BRCA1 PCOLCE2 EIF2B1 H2BC13 ITGA3 CHAC1 RFTN1 ECI1 SNX8 ABCB6 PPAN-P2RY11
SETD6 NIPSNAP3B DBNDD2 APCDD1 COBLL1 CDC6 NOS2 PPP1CC CELF1 MMGT1 SLC25A28 SYT8 DSN1 H2BC11 COPG1 DNAJB9 TBC1D9 HSPA4L SLC20A1 IL33 PIF1 ZW10 FASTKD1 ANLN KDM1B
RRP15 PDGFRL CBX7 TMEM97 RDH12 CMTM8 PPP1R8 TMEM38B SNAPC3 ACSL4 CERT1 CTAGE15 TYMS TAF12 EDA HGH1 CCDC82 SLC7A6OS SPC24 BTBD10 IL1RN PLOD3 SLIT2 KCNK2 NELFCD
CHCHD10 CTSZ SRSF4 S100A7P3 MELK MYO5A CEBPB SOD3 EXOSC8 TSHZ3 CENPQ CLK3 FOXA1 TPMT SMURF1 CDC45 PUS1 EREG CAVIN2 CDC20 CCN1 AARS1 HASPIN GCH1 PPM1G
EPS15 EPHB2 SLC7A11 ASCC2 SLC22A4 CHST7 GADD45G UBE2K CTAGE9 BRIX1 KIRREL1 NADK DNMT1 SLC2A6 TTC9 MC5R NRM ACY1 PVR EPHA3 RAD18 HCCS SNX9 GAR1 PSMC4
UCHL3 SLC25A25 AAAS ENAH LIMK1 CDR2 SOAT2 CIAPIN1 SGK3 NCAPG2 CXADR CRELD2 RCC1 MAD2L1 GTF2F1 NUSAP1 CENPP GPN3 AREG MTPN RPA1 SETD1A TFRC IL13RA2 MYBBP1A
MCM4 PHTF2 PSMD10 FGF21 CCDC77 ANGPTL2 SLC17A5 MOSPD1 TIMP1 USP1 VEPH1 NKD2 CCDC68 SLC71A2 ARRB2 MAFK MED10 IL11 DVL1P1 CENPA CCL3L1 CTAGE4 TOR1B ACOX2 MAST2
ZNRF1 OTX1 TARS1 H2AC12 ACTG2 NMRAL1 RASL11A MED30 H2AC4 BZW2 MRPS18B IPPK ALYREF CD53 CYSLTR1 KRT23 KIFC2 PRIMPOL PER2 MYSM1 TBP XDH SLC2A13 NPY1R GCNT2
SEC22C RSPO3 NFKBIA MRTO4 ORM2 TFDP2 VMP1 RRP1B ICOS LAT2 TMED8 GLRX CENPM CSNK1E GOLM2 CHRNB1 MTMR3 LEMD2 SSX2IP CNOT6L MLX TMEM86A NUDCD1 PCCA SLC29A1
PAK1IP1 TXN2 COX5A L3MBTL2 IGSF1 HSPBAP1 FANCD2 CGNL1 AIM2 VAC14 RABGGTB YRDC SERPINI1 COL4A6 DDOST ST6GALNAC4 AQP5 RCAN2 CTSC RASSF1 OPLAH ACSS2 UNC13B ESCO2 HDAC4
STARD13 IRGM JADE1 POLD1 HS3ST1 SLCO2A1 GSTA5 CCNE2 SEC11C POLR1D PLA1A LMBR1 RAD54L CEP55 SLC12A7 MGLL HSPA4 CYCS MAFF TSLP SURF2 TOP2A FKTN KLHL13 STARD3NL
GSTA1 WDR3 EPHA2 CXCL1 YAF2 NRG1 BRIP1 TPD52 LAMA1 MRPL18 NOB1 COX17 LRRC8C LGALS3 MUC1 XKR8 ALG10B CD320 KARS1 GINS4 ABCA7 SLC33A1 TUBA1C H2BC5 CD9
BMPR1B F8A3 CDC7 THBS1 PITPNB LAMC2 SRM TAF15 CHEK2 RAB3D UMPS ALK EDN1 BRD9 MCM2 CSRNP1 CDC42EP3 STRBP MTBP DBP ANXA13 BOP1 ERI1 ATAD2 NOMO2
NR4A2 TPTEP2-CSNK1E STEAP4 TRMT6 PF4V1 IL15 ZXDA KLF5 GPANK1 HSCB PSTPIP1 ZBTB14 MSX1 VBP1 ACTA1 ARRDC4 S100A7 RELA CHAF1A OASL GFOD1 CASP1 RNPS1 PNPLA2 SOCS4
CYP39A1 TWF1 OTUB2 TATDN2 TOR1A HAGH POLR3H RGS4 PLIN4 CLN5 MAGOH SNAPC4 PTPN22 PTTG1 PKN3 GEMIN6 CD93 ETHE1 PLEKHA8P1 IRX3 SEMA3C MYOM1 RCAN1 EBF1 SLC7A3
SYN1 PUS3 IL1RAP INCENP NUP93 E2F3 SVEP1 CD74 HCAR2 GDNF SCMH1 HEY1 VCAN IER3 ATP1B1 GSTT4 DNAJC8 SDCBP2 KCTD6 SNX18 TMEM62 DDX27 WDHD1 UBE2C FIGN
ABHD11 ADGRG2 FARSB ST3GAL1 INSL6 CENPL LRRC8D CTDP1 LUZP1 KANK1 EIF3D EXOSC7 HSD17B8 SGTB CXCR6 RFXAP ADAM32 THAP3 ADAMTSL5 SYNGR3 MEOX1 WDR76 JAM2 RPIA ILF2
SEPHS2 RBM15 GTF2H1 SLC35C1 SHCBP1 LSM2 DDX46 ARHGEF6 GADD45B CLSPN NOMO3 CSPG4 LMCD1 SH3BGRL2 ATP1B3 GSTA3 TYK2 PDSS1 PSIP1 ITGA5 S100A3 PPID PF4 SLC25A33 TTC13
PRPF3 PHKG2 CDCA7 HIGD2B SELP TNXA FOXRED1 IL19 CEP57 OPTN TSPAN2 TASP1 ATP8B1 SNRPB PGP LY96 NCAPD3 HPR SNU13 TMOD3 MICAL3 MFSD2A DDX19B PKMYT1 FASTKD5
MME PKN2 WDR75 DLL1 CSGALNACT1 PPBP GPR137B DNASE1L1 MKX WFS1 RAB31 GJB2 KLHL15 RRP9 FHL1 HOXD8 TPX2 LSM5 PSMD5 GEM EIF4E2 PEX7 SKP2 TENT2 FSD1
PI16 SRXN1 KRT7 PDLIM1 ORC1 ATAD3C HMGN5 HOXA4 RHEB NUP160 CRIM1 HSPB6 NEO1 C3 SAMHD1 FOXD1 EXOC3 ABCD3 PLEK UTP15 NEDD9 KHDRBS3 PATZ1 RUVBL2 SOCS7
BCAR3 SPC25 SCG5 PSMB2 SLC5A6 POLE DCK BATF VKORC1L1 EVA1A BRD2 GALNT15 UBL4A LHX2 EPDR1 CCL18 PTGS2 LTBP1 DCUN1D5 IDE BLM ECSIT LIN54 WDR62 TXNIP
RPA2 SFRP2 ZHX2 RRM2B POU2F2 KIF21A CTNND2 MMP3 ABHD8 DCBLD1 SLC30A4 ATAD3A UPP1 THSD1 SGO1 ESD CLPTM1L PPP2R5D CENPI FGF7 TSPAN17 EIF5 PRKY SMOX GADD45A
CCN2 ERICH1 SH3YL1 GLTP MREG PCSK9 CCDC85B LYNX1 NRARP LYNX1-SLURP2 PLAUR TMEM14C CAMKK1 USP10 ARHGDIG FEN1 FKBP11 KIF2C CXCL2 ATAD3B TRAPPC12 COQ10B A4GALT HPRT1 CTAGE1
ADK IQGAP3 TRIM47 PRPS1 PLK4 IREB2 SLC7A2 POLR1A TMEM167A MDN1 MCM10 USP39 BLVRB TTC7A SMPD3 ATP6V1C2 FOXF2 NUBP2 DIO3 ALDH3A1 FLYWCH2 PSMD7 SLC45A3 TAF3 ERMP1
GLE1 EIF2B4 PLA2G12A TIMELESS CHORDC1 PNRC2 FOXM1 CYP51A1 ARPC5L PANK4 RFC5 NASP LIMS2 PITPNC1 ZXDB TEC CD24 HEATR3 LCTL REEP6 QTMAN PXYLP1 CH25H DPH2 LBR
MTREX ORC6 ITGA1 ARG2 BUB3 SMOC1 PCGF1 GNG12 TNFAIP3 ANGPT4 ZCCHC9 TTLL4 STK4 KCNJ15 TRMT10A EXOSC10 PRC1 PARP2 CASP4 ZNRF2 KIF4A EPS8L2 ELOVL4 NUS1 RABGEF1
MTUS1 KLC1 ETV4 SETDB2 KMT5A TLR2 SYT11 NSG1 ATE1 MRE11 HIGD2A OXSR1 OSGEPL1 PMVK ACVR2B TTF2 TMEM171 DVL1 RNF44 KIF23 AHRR CDC25A DNMT3L MIA2 SPEN
NUDT19 HMBS PLA2G6 BMPER SYTL2 GABPB1 PDXP OLFM1 RAD17 NOMO1 NR1D2 SERPINE2 MFSD8 EIF4E3 BHLHE40 HYOU1 PON3 RHOJ AP3M1 BLTP3A DTNBP1 TPD52L1 ITGA6 RGS16 GINS3
SGF29 RGS8 PDIA5 NAPB HTRA2 CKLF RAP1GAP2 HAX1 KCNK3 PRKX PPIF CASP5 ALG13 POP4 MMP10 F11R C8orf44-SGK3 NHLRC1 PRSS16 PPP1R15B ALG14 EEF1E1 IRAK2 PRELID3B GTPBP2
LRRK2 NSUN5P2 DHRS1 CCNB1 BAZ1A ARHGEF2 PHOSPHO2 CCL17 TM4SF1 CHUK CCL3 CSTF1 PRKRIP1 NR1H3 HAT1 SUPT5H PCNA PKIA RRAGA PLEKHG3 MAPK6 EVI2A TMTC4 ABCF2 PTTG3P
CIB2 PPIE HDDC2 IFRD2 TTK MLLT11 DTWD1 HOXD10 NINJ1 PNPLA6 S100A8 NQO2 ANGPT1 RBL1 RANBP3L CDC123 ALS2CL TREM2 RASSF5 BCL2 RAB27B FOXS1 ARF6 NCAPH STEAP1B
BICC1 SQOR PBK CCDC3 CCL7 MFAP3L NRN1 TNFRSF12A MAD2L1BP RAD1 DNAJB6 SLC4A8 TMEM50B ORM1 CAMKK2 NHP2 DLK2 TMEM121 PLEKHB2 FAAH PRKAR2A ZC3H12B PTRH1 KIF15 CDK2AP2
MYBL2 TIRAP MOCS2 DLGAP5 TIA1 ATL2 FTSJ3 TKT CD151 FBXO2 CES1 IL36A SERGEF PI4K2B TXNRD1 MCF2L DUT PIK3CB GRK5 VPS11 DEDD2 FZD8 BOK ACOT13 RIBC1
HBEGF KLK8 CBLN1 CTAGE8 ECE1 DIRAS2 FIGNL1 HSD17B10 DONSON DHX37 CDH17 PPP2R5C KNTC1 CDKN2D DUSP14 REEP4 GPN2 SERPINB2 FAM120B TIMM10 PTTG2 MRPL28 BCOR TMED1 GEMIN5
TMEM14EP GTF2F2 SLC11A1 EXOSC6 QTRT1 EBNA1BP2 ENPP1 FBXO4 RHEBL1 PPAN SLC25A15 STX1A ECE2 NSUN4 APOBEC1 IGFBP2 ABCE1 NUP133 NDC80 RCAN3 MYL10 GFM1 PAN2 MCM7 GMDS
RASGRP3 GCLM ACER3 B4GALT4 CKAP2L NFATC2IP SPAST FTSJ1 MED4 CTPS1 UCHL5 PITPNM1 LATS2 IMPDH2 JUNB ATL3 PSMC2 SGMS2 SLC39A14 TSPAN7 DOK4 H1-2 CCL3L3 CTH KIF4B
WWC1 SOD2 AASDHPPT MUSTN1 ADRM1 CCK TMEM14B MTERF3 DEK MKNK1 ID3 STAMBPL1 DHX38 LYAR SEMA3A E4F1 CD68 TMEM161A GNL2 TMEM128 IRAG1 ABI3 RPS16 CHTF18 PLEKHA8
VEGFA NDRG3 TDRD6 GPATCH4 XRCC4 RAB11FIP3 SNX7 TANK SSH3 DIS3 MTHFD1 GTPBP4 KCNJ2 PTX3 MRPS28 DBR1 GPT2 IGFBP5 CCNG2 HTATIP2 AHCTF1 CD40 ABI3BP TACC1 KIF22
TMIE TSPAN12 ALDH2 BRCA2 TMEM68 RAD9A CDKN2A WWP1 SRD5A1 H2AC21 PRKAR2B NOP14 CREM CMPK1 SLC52A2 INHBA TXNRD3 NET1 CDT1 IGFBP7 GMNN SPINK6 CCNA2 KRAS POP5
ELL3 SMAD6 PTGES2 POLR1E DSCC1 RIPK2 ANXA8 C1GALT1 CAMP LIF DNAJA2 UNC93B1 PDIA6 HEXB SECISBP2 GJB4 SNTA1 PUM2 HOXA11 TAF5 TIPIN GNL3L DTNB CRY2 POLD2
UTP11 CCNT1 CHCHD4 IVNS1ABP SLC25A37 GJB3 UBXN6 NXT2 MCPH1 ADAM9 DGAT2 MAPDA SLC11A2 ENO3 GNL3 FXYD5 NR6A1 ABCF2-H2BK1 CHAF1B GPX1 SPAG1 SLCO4A1 HSPA5 HSPA1A PPAT
GTPBP1 SEC23IP ANXA8L1 ACSL1 UBE4A AIMP2 ID1 SLC25A5 SMN1 BIRC5 CES1P1 KIF18A ASB13 SLC6A12 SCRIB SLC26A6 ELL2 TIMM50 OGFOD1 DNAJC2 MLST8 PTK2B PHF5A CD14 WNT5A
CAB39L MYCL APBB1IP NEU1 TOR2A BID SMC1A BSDC1 SIM2 TMEM45A PLXNA2 BAK1 USP19 TUBG1 CELF4 CCN5 TRMT1 SPDL1 CHKA GPC2 NIF3L1 F8A1 STEAP1 TNNC1 NIBAN2
YIPF2 IL6 RSPO2 SPAG5 EXOSC2 INTS11 ALG10 BAAT BTG3 S100A7A SLC46A3 KIF5C EMC2 SLPI RHBDL2 IL1A CALML4 TONSL CHST1 LCN2 RFX2 EPN2 PARP16 RANGAP1 RBP4
GRPEL1 CMTM4 SLC52A1 PAM RASL12 KRIT1 DENR MAD2L2 POLE4 ITIH2 NSUN5 PLK3 TRIP6 CSF2 DESI1 STK38L NDC1 STK24 CRYBA4 ATP1A1 NOL10 TXNDC12 TMEM87A TLE1 CDCA8
PLPP3 MRM3 M6PR GNA14 RFC4 GTF3A FGD6 RNF11 CPNE8 KNG1 PLEKHA3 CPXM2 HSP90AA4P BTG4 AMPD2 CDK8 WTIP SRPRA OSGIN1 SNUPN TNFSF11 SLC25A19 C1GALT1C1 CBR3 RORA
ITGB7 SLC15A3

Set: PMC3074206-NIHMS251599-supplement-2.xls-up-regulated-Unnamed 2
Study: PMC3074206
